Transcription factor: FOXH1 (forkhead box H1)
Species: Homo sapiens
Database: TFLink, small-scale evidence

Targets (2):
- AR (androgen receptor): chromatin immunoprecipitation assay, inferred by curator [GTRD, TRRUST]; PMID 29087512, 16120611, 27924024
- CTCF (CCCTC-binding factor): inferred by curator [TRRUST]; PMID 29087512, 19956589
